Set: Regulation of Gap Junction Assembly (GO:1903596)
Species: Homo sapiens
Database: Enrichr library GO Biological Process 2026
Set type: genes annotated to a Gene Ontology biological process
Resource: http://www.geneontology.org/

Genes (9):
- AGT (angiotensinogen)
- IRX3 (iroquois homeobox 3)
- CAV1 (caveolin 1)
- ACE (angiotensin I converting enzyme)
- CNTNAP2 (contactin associated protein 2)
- IL1B (interleukin 1 beta)
- ACE2 (angiotensin converting enzyme 2)
- TBX5 (T-box transcription factor 5)
- APLNR (apelin receptor)
